DOPA-responsive dystonia
Danio rerio, Alliance of Genome Resources disease annotations

A dystonia characterized by generalized dystonia, diurnal fluctuation of symptoms, and a dramatic therapeutic response to L-dopa that has material basis in heterozygous mutation in the GCH1 gene on chromosome 14q13.

Identifier: DOID:0090043
Synonyms: autosomal dominant Segawa syndrome; DOPA-responsive dystonia, autosomal dominant; DOPA-responsive dystonia with or without hyperphenylalaninemia; DRD; dystonia 5; dystonia 5, Dopa-responsive type
Parent terms: is a autosomal dominant disease; is a autosomal recessive disease; is a dystonia
Evidence codes: IEA electronic annotation

Associated genes (2):
- gch2 (GTP cyclohydrolase 2): implicated via orthology, IEA based on GCH1 (Hsa)
- gch1 (GTP cyclohydrolase 1): implicated via orthology, IEA based on GCH1 (Hsa)
